Organism: Homo sapiens
Source: Harmonizome dataset TargetScan Predicted Nonconserved microRNA Targets
Set type: microRNA
Association: target gene-microRNA associations predicted using nonconserved miRNA seed sequences
Measurement: association by computational motif search

Genes (379):
ANKRD55, MED8, COG5, NFX1, TRIM6, ARL4D, MFAP5, LARP1B, NSMCE3, FAM50B, SZT2, SLC16A10, KDM7A, MYO15A, ANKRD29, GUCA1C, C6orf15, MICA, GSTM3, PLA2G3, DCAF6, ZNF77, UQCC6, PIK3CA, MIB1,
TCAIM, SETD9, HOXD8, CXCL1, ZNF776, PHF12, LRRC66, CROT, MTCP1, PNN, RFX3, USB1, JAK1, AIFM1, MACIR, APOBEC4, SLC45A2, MLH1, CYBB, VPS35, TET2, DYRK2, TPD52L3, ST7L, HFE,
PDE4D, EPS8, KRTAP1-3, GPCPD1, CYB5D2, TMEM86A, HABP4, SHC4, ZKSCAN1, PPM1L, FYB2, MRPL42, ADAMTSL5, TMEM62, RBM44, CT55, THAP5, ZNF664-RFLNA, OXR1, BCL2L15, GPR65, MASP1, CRHBP, MAGEH1, BCLAF1,
RFLNA, TIMM17A, KIF5B, MARCHF11, ACADVL, KIR2DS4, MANEA, PKHD1, RCOR3, SMNDC1, SLC15A2, CLEC2B, LGI2, TRDN, CCP110, ALDOB, BHMT, SERF1A, SERF1B, ZNF568, KIR2DS5, ADAT2, LINC02874, SLC2A2, ABCG2,
ZFP1, KIR2DS2, C2CD4A, ZNF629, RNASE4, AGGF1, CYP4V2, SEMA3C, POLE3, ERCC4, WDR5B, ZNF250, GMCL1, DRAM1, NHLRC2, GRM5, KHK, OLFM3, SEC23A, MBLAC2, CABLES1, ASB13, GLCE, LAMP5, ZC3H11A,
PLAC8, KLHL24, SYT13, PTPMT1, GOLGA7, EPHA5, ABCA10, H2AZ2, SCARA5, RNH1, MED17, RPGR, HOXA11, GPR34, GTPBP4, FAM13B, CEP55, ATP11AUN, LMOD3, KIR3DS1, ENTPD5, PTPRO, CNRIP1, GUCY1A1, MSL1,
SLC5A3, VSIG10L, GALNT15, GDAP2, ZIM3, FAHD1, SAP18, CAMK2N1, CTSS, ZNF474, TRIM9, SLC35D3, ATP6V1B2, RBM34, TBC1D8B, LINC02914, RBBP9, RBM46, ERBB3, SDHAF3, DCUN1D4, AUNIP, OR51E1, GNPDA2, CLSTN1,
CATSPER2, UQCC3, ZSCAN5B, CYB5R4, CILP, CD36, ZNF532, PDCD2, LAMP3, ARHGAP20, ATP6V1C2, GALNT3, CLLU1, LRRC10, FMR1, MYO19, NEUROD6, SOX1, PDE8A, MXD3, NOL8, NLRP3, AGTR2, KIR2DL1, KIR2DL2,
UFL1, RELA, BCL10, STXBP1, DCAF5, SAC3D1, TMEM154, FAM13C, SPIDR, XPNPEP3, TEX56P, ANKRD45, RPS6KA5, ACVR1C, GNGT2, JMY, UBR3, CYTH3, ESS2, IGHMBP2, IDI2, WHAMM, MCM10, SUSD1, CARF,
FMN1, C19orf44, VPS53, NR4A3, ITSN2, ZNF239, HECTD2, PRPF38A, SLC35F5, SPACA4, ADGRE2, PNPLA3, ALDH1L2, FAM110C, VWA5A, HNF4G, PAF1, NRCAM, GPR82, SAMD12, CLEC4D, KCNK15, PRDM10, FAM3C, CA12,
GLO1, BRWD1, PTK2, BCAP29, ABRA, C18orf32, SRRT, PRAF2, CASP14, RGS9BP, SOCS5, STBD1, MRPL24, PGRMC1, H2AJ, ZNF711, SFTPA1, SH2D7, SUZ12, AGPS, ZNF229, FGL2, ZNF799, TRMT9B, EZH1,
PPP3R2, FNDC7, RPL17-C18orf32, TXNDC8, GABPB1, TCHHL1, AKAP19, IHO1, GK5, CPA3, SLC11A1, FEZ2, TMEM202, PRRG4, DDIAS, ARID4B, SCIMP, MAGI1, ACSBG2, MYSM1, ABHD15, CEP164, USP9X, SEMA4D, PNLIPRP3,
PGBD5, KMT5B, TGM2, CPNE1, PLPPR5, ALCAM, COL4A2, MYL12B, RTN4IP1, SLC24A2, ZNF737, DPF3, CACUL1, RNASEL, DMP1, PBK, AMOTL1, PANX1, RABGAP1, DPY19L3, MPZL2, PCDHAC1, MRPL43, AOPEP, MTURN,
TSEN2, ZNF443, KAZN, CHL1, SERPINA10, FNDC9, EGFR, NSD2, DCUN1D5, GRIA1, ZNF25, MIR646HG, MARK1, FBXO40, UNC5CL, MARCHF5, DCTN4, ZKSCAN8, DCLK1, MYO10, RNF169, PON2, SLK, PCDHA2, C16orf89,
RNF103-CHMP3, ZNF236, PCDHAC2, C9orf72, DIP2A, GHITM, KBTBD8, PCDHA1, PCDHA6, PCDHA7, PCDHA4, PCDHA5, PCDHA8, PCDHA9, CARINH, APCS, SH3TC2, SPATA31D4, PCDHA3, CHMP3, BTN3A1, PLAC1, RPS20, DYNC1LI2, PCDHA10,
PCDHA11, PCDHA12, PCDHA13, IRF5

Gene list: hsa-miR-302b
Link: http://www.targetscan.org/cgi-bin/targetscan/vert_70/targetscan.cgi?mirg=hsa-miR-302b
